WP413 G1 to S cell cycle control
Mus musculus, miEAA, miRWalk Pathways mature

microRNAs (35):
mmu-let-7b-5p, mmu-let-7c-5p, mmu-miR-103-3p, mmu-miR-106b-5p, mmu-miR-122-5p, mmu-miR-124-3p, mmu-miR-133a-3p, mmu-mir-137, mmu-miR-145a-5p, mmu-miR-15a-5p, mmu-miR-16-5p, mmu-miR-17-5p, mmu-miR-181a-5p, mmu-miR-195a-5p, mmu-miR-19b-3p, mmu-miR-223-3p, mmu-miR-24-3p, mmu-miR-291a-3p, mmu-miR-291b-3p, mmu-miR-294-3p, mmu-miR-295-3p, mmu-miR-301b-3p, mmu-miR-302d-3p, mmu-miR-30e-5p, mmu-miR-31-5p,
mmu-miR-335-5p, mmu-miR-362-5p, mmu-miR-425-5p, mmu-miR-449a-5p, mmu-miR-451a, mmu-miR-503-5p, mmu-miR-709, mmu-miR-758-3p, mmu-miR-93-5p, mmu-mir-98
